Set: Papule
Species: Homo sapiens
Database: Harmonizome dataset DisGeNET Gene-Phenotype Associations
Description: A circumscribed, solid elevation of skin with no visible fluid, varying in size from a pinhead to less than 10mm in diameter at the widest point. (Human Phenotype Ontology, HP_0200034)
Link: https://www.disgenet.org/browser/0/1/0/C0332563
Set type: phenotype
Association: gene-phenotype associations curated from genetic association studies
Measurement: genetic association by data aggregation from genome-wide association and other genetic association studies

Genes (75):
ABCC6, AKT1, ANTXR2, AQP5, BRAF, C4A, CARD14, CCR1, CIB1, CLEC7A, COL1A1, COL5A1, COL5A2, COL7A1, CSTA, CTLA4, CYLD, ECM1, EGFR, ELOVL4, ERAP1, ERCC4, FAS, FLCN, GGCX,
GJB2, GLMN, GNAQ, GNAS, HLA-B, HLA-DPA1, HLA-DPB1, IL10, IL12A, IL17F, IL17RA, IL17RC, IL23R, IL7, KLLN, KLRC4, LEMD3, LPIN2, LRP1, MBTPS2, MEFV, MVK, NAGA, NF2, NLRC4,
NLRP3, NOD2, PEPD, PIK3CA, PLEC, PLG, PRTN3, PTEN, PTPN11, PTPN22, SDHB, SDHC, SDHD, SEC23B, SLC17A9, STAT3, STAT4, TGM5, TLR4, TMC6, TMC8, TRAF3IP2, TSC1, TSC2, UBAC2
